# nucleobase transport

Organism: Mus musculus
Source: Gene Ontology annotations
Aspect: biological process
Evidence codes: IEA electronic annotation; ISO sequence orthology; ISS sequence or structural similarity

The directed movement of a nucleobase, any nitrogenous base that is a constituent of a nucleoside, nucleotide, or nucleic acid, into, out of or within a cell, or between cells, by means of some agent such as a transporter or pore.

Genes annotated directly (3):
- Slc29a1 (solute carrier family 29 (nucleoside transporters), member 1): involved in, ISS; IEA; ISO
- Slc29a2 (solute carrier family 29 (nucleoside transporters), member 2): involved in, ISS; ISO; IEA
- Slc29a3 (solute carrier family 29 (nucleoside transporters), member 3): involved in, ISS; IEA; ISO

Further genes annotated to more specific terms (7):
Aqp9, Slc23a3, Slc28a1, Slc28a2, Slc28a2b, Slc28a3, Slc43a3

Identifier: GO:0015851
Synonyms: nucleobase transmembrane transport
Parent terms: is a nitrogen compound transport
Child terms with annotated genes: purine nucleobase transport (10); pyrimidine nucleobase transport (8)
